microRNA set: poly(G) binding (GO:0034046)
Species: Homo sapiens
Database: miEAA, GO Annotations indirect mature

microRNAs (367):
hsa-let-7a-3p, hsa-let-7a-5p, hsa-let-7b-3p, hsa-let-7b-5p, hsa-let-7c-3p, hsa-let-7f-1-3p, hsa-let-7f-2-3p, hsa-miR-1-3p, hsa-miR-101-3p, hsa-miR-106a-5p, hsa-miR-106b-5p, hsa-miR-1185-1-3p, hsa-miR-1185-2-3p, hsa-miR-1203, hsa-miR-1206, hsa-miR-1228-3p, hsa-miR-1233-5p, hsa-miR-1236-3p, hsa-miR-1245b-3p, hsa-miR-1247-5p, hsa-miR-125a-5p, hsa-miR-125b-2-3p, hsa-miR-125b-5p, hsa-miR-126-5p, hsa-miR-1270,
hsa-miR-1271-3p, hsa-miR-1277-5p, hsa-miR-1285-3p, hsa-miR-129-5p, hsa-miR-1290, hsa-miR-1303, hsa-miR-1304-3p, hsa-miR-1304-5p, hsa-miR-1307-3p, hsa-miR-130a-3p, hsa-miR-130b-3p, hsa-miR-130b-5p, hsa-miR-1343-3p, hsa-miR-136-5p, hsa-miR-137-3p, hsa-miR-140-3p, hsa-miR-142-5p, hsa-miR-144-3p, hsa-miR-1468-3p, hsa-miR-146b-3p, hsa-miR-148a-3p, hsa-miR-148b-3p, hsa-miR-149-5p, hsa-miR-152-3p, hsa-miR-155-5p,
hsa-miR-15a-5p, hsa-miR-15b-5p, hsa-miR-16-1-3p, hsa-miR-16-5p, hsa-miR-17-5p, hsa-miR-185-5p, hsa-miR-186-5p, hsa-miR-188-5p, hsa-miR-190a-3p, hsa-miR-1910-3p, hsa-miR-1910-5p, hsa-miR-1913, hsa-miR-1915-3p, hsa-miR-193a-5p, hsa-miR-193b-3p, hsa-miR-195-5p, hsa-miR-196a-5p, hsa-miR-198, hsa-miR-19a-3p, hsa-miR-19b-3p, hsa-miR-203a-3p, hsa-miR-204-5p, hsa-miR-208a-5p, hsa-miR-208b-5p, hsa-miR-20a-5p,
hsa-miR-20b-5p, hsa-miR-21-5p, hsa-miR-211-5p, hsa-miR-2113, hsa-miR-2117, hsa-miR-218-5p, hsa-miR-221-3p, hsa-miR-222-3p, hsa-miR-2467-3p, hsa-miR-2682-5p, hsa-miR-26a-5p, hsa-miR-27b-3p, hsa-miR-297, hsa-miR-302c-5p, hsa-miR-302f, hsa-miR-30a-3p, hsa-miR-30c-1-3p, hsa-miR-30c-2-3p, hsa-miR-30c-5p, hsa-miR-30d-3p, hsa-miR-30e-3p, hsa-miR-31-3p, hsa-miR-3119, hsa-miR-3123, hsa-miR-3133,
hsa-miR-3135b, hsa-miR-3143, hsa-miR-3154, hsa-miR-3155a, hsa-miR-3155b, hsa-miR-3163, hsa-miR-3167, hsa-miR-3173-3p, hsa-miR-3173-5p, hsa-miR-3187-5p, hsa-miR-3198, hsa-miR-32-5p, hsa-miR-320a-3p, hsa-miR-320e, hsa-miR-324-3p, hsa-miR-329-3p, hsa-miR-329-5p, hsa-miR-335-5p, hsa-miR-339-5p, hsa-miR-33a-3p, hsa-miR-340-5p, hsa-miR-34a-3p, hsa-miR-34b-5p, hsa-miR-3609, hsa-miR-361-3p,
hsa-miR-3611, hsa-miR-3613-3p, hsa-miR-362-3p, hsa-miR-3652, hsa-miR-3662, hsa-miR-3665, hsa-miR-3668, hsa-miR-3678-3p, hsa-miR-3681-5p, hsa-miR-3688-3p, hsa-miR-369-3p, hsa-miR-370-3p, hsa-miR-3714, hsa-miR-371b-3p, hsa-miR-374a-5p, hsa-miR-374b-5p, hsa-miR-377-5p, hsa-miR-378a-5p, hsa-miR-378g, hsa-miR-382-5p, hsa-miR-3924, hsa-miR-3925-5p, hsa-miR-3942-3p, hsa-miR-3945, hsa-miR-410-3p,
hsa-miR-424-5p, hsa-miR-4265, hsa-miR-4277, hsa-miR-4284, hsa-miR-4296, hsa-miR-4302, hsa-miR-4309, hsa-miR-4322, hsa-miR-433-3p, hsa-miR-4423-3p, hsa-miR-4423-5p, hsa-miR-4430, hsa-miR-4434, hsa-miR-4446-5p, hsa-miR-4457, hsa-miR-4468, hsa-miR-4486, hsa-miR-449c-5p, hsa-miR-4503, hsa-miR-4504, hsa-miR-4516, hsa-miR-4519, hsa-miR-4531, hsa-miR-4536-3p, hsa-miR-4536-5p,
hsa-miR-454-5p, hsa-miR-455-3p, hsa-miR-455-5p, hsa-miR-4638-5p, hsa-miR-4648, hsa-miR-4653-3p, hsa-miR-4654, hsa-miR-4663, hsa-miR-4666a-5p, hsa-miR-4668-3p, hsa-miR-4670-3p, hsa-miR-4698, hsa-miR-4699-5p, hsa-miR-4726-3p, hsa-miR-4728-3p, hsa-miR-4729, hsa-miR-4736, hsa-miR-4753-3p, hsa-miR-4755-5p, hsa-miR-4761-3p, hsa-miR-4768-5p, hsa-miR-4769-5p, hsa-miR-4772-3p, hsa-miR-4781-3p, hsa-miR-4789-5p,
hsa-miR-4795-3p, hsa-miR-4796-3p, hsa-miR-484, hsa-miR-491-3p, hsa-miR-493-3p, hsa-miR-494-3p, hsa-miR-497-5p, hsa-miR-5006-3p, hsa-miR-5007-3p, hsa-miR-501-5p, hsa-miR-5010-3p, hsa-miR-5011-5p, hsa-miR-5094, hsa-miR-5100, hsa-miR-511-3p, hsa-miR-513b-5p, hsa-miR-515-5p, hsa-miR-517a-3p, hsa-miR-517b-3p, hsa-miR-517c-3p, hsa-miR-5189-5p, hsa-miR-519d-3p, hsa-miR-519e-5p, hsa-miR-526b-3p, hsa-miR-539-5p,
hsa-miR-542-3p, hsa-miR-545-3p, hsa-miR-548ac, hsa-miR-548ae-3p, hsa-miR-548ah-3p, hsa-miR-548ah-5p, hsa-miR-548aj-3p, hsa-miR-548aj-5p, hsa-miR-548am-3p, hsa-miR-548aq-3p, hsa-miR-548av-3p, hsa-miR-548aw, hsa-miR-548bb-3p, hsa-miR-548c-3p, hsa-miR-548d-3p, hsa-miR-548f-5p, hsa-miR-548g-3p, hsa-miR-548g-5p, hsa-miR-548h-3p, hsa-miR-548j-3p, hsa-miR-548p, hsa-miR-548x-3p, hsa-miR-548x-5p, hsa-miR-548z, hsa-miR-549a-3p,
hsa-miR-550a-3-5p, hsa-miR-550a-5p, hsa-miR-550b-2-5p, hsa-miR-551b-5p, hsa-miR-5590-3p, hsa-miR-567, hsa-miR-5683, hsa-miR-5689, hsa-miR-5692a, hsa-miR-5692b, hsa-miR-5692c, hsa-miR-5703, hsa-miR-576-3p, hsa-miR-577, hsa-miR-578, hsa-miR-583, hsa-miR-584-3p, hsa-miR-590-3p, hsa-miR-595, hsa-miR-597-3p, hsa-miR-6077, hsa-miR-6086, hsa-miR-612, hsa-miR-615-3p, hsa-miR-620,
hsa-miR-627-3p, hsa-miR-630, hsa-miR-642a-3p, hsa-miR-642b-3p, hsa-miR-6501-5p, hsa-miR-6505-3p, hsa-miR-6505-5p, hsa-miR-6511a-5p, hsa-miR-6515-3p, hsa-miR-652-3p, hsa-miR-655-5p, hsa-miR-657, hsa-miR-6722-5p, hsa-miR-6730-3p, hsa-miR-6731-5p, hsa-miR-6732-3p, hsa-miR-6733-3p, hsa-miR-6736-3p, hsa-miR-6740-5p, hsa-miR-6741-3p, hsa-miR-6742-3p, hsa-miR-6759-5p, hsa-miR-6764-5p, hsa-miR-6770-5p, hsa-miR-6778-5p,
hsa-miR-6781-5p, hsa-miR-6783-3p, hsa-miR-6788-5p, hsa-miR-6792-5p, hsa-miR-6796-5p, hsa-miR-6799-3p, hsa-miR-6808-3p, hsa-miR-6808-5p, hsa-miR-6809-3p, hsa-miR-6815-5p, hsa-miR-6828-5p, hsa-miR-6832-3p, hsa-miR-6833-3p, hsa-miR-6835-3p, hsa-miR-6838-3p, hsa-miR-6838-5p, hsa-miR-6840-3p, hsa-miR-6849-5p, hsa-miR-6852-5p, hsa-miR-6860, hsa-miR-6865-5p, hsa-miR-6866-3p, hsa-miR-6873-3p, hsa-miR-6877-5p, hsa-miR-6878-5p,
hsa-miR-6883-3p, hsa-miR-6885-3p, hsa-miR-6889-3p, hsa-miR-6890-3p, hsa-miR-6891-5p, hsa-miR-6893-3p, hsa-miR-6893-5p, hsa-miR-7-5p, hsa-miR-7154-5p, hsa-miR-7159-3p, hsa-miR-7160-5p, hsa-miR-7162-3p, hsa-miR-744-3p, hsa-miR-758-3p, hsa-miR-7850-5p, hsa-miR-7976, hsa-miR-7977, hsa-miR-8056, hsa-miR-8060, hsa-miR-8063, hsa-miR-8075, hsa-miR-8076, hsa-miR-8077, hsa-miR-8085, hsa-miR-8485,
hsa-miR-874-3p, hsa-miR-876-5p, hsa-miR-877-3p, hsa-miR-885-3p, hsa-miR-888-3p, hsa-miR-92a-3p, hsa-miR-92b-3p, hsa-miR-93-3p, hsa-miR-93-5p, hsa-miR-939-3p, hsa-miR-940, hsa-miR-942-3p, hsa-miR-942-5p, hsa-miR-944, hsa-miR-96-5p, hsa-miR-98-3p, hsa-miR-98-5p
